microRNA set: protein hydroxylation (GO:0018126)
Species: Mus musculus
Database: miEAA, GO Annotations indirect mature

microRNAs (13):
mmu-miR-10a-5p, mmu-miR-10b-5p, mmu-miR-17-5p, mmu-miR-200b-3p, mmu-miR-200c-3p, mmu-miR-339-5p, mmu-miR-340-5p, mmu-miR-369-3p, mmu-miR-374b-5p, mmu-miR-374c-5p, mmu-miR-429-3p, mmu-miR-466l-3p, mmu-miR-7b-5p
